iModulon: ALE Muts iModulon
Species: Escherichia coli K-12 MG1655
Database: iModulonDB, dataset precise815
Category: Unknown
Method: independent component analysis of an RNA expression compendium
Expression variance explained: 0.28%

Member genes:
- yaaW (b0011): putative enzyme-specific chaperone YaaW [Function unknown]
- yaaI (b0013): DUF2541 domain-containing protein YaaI [Function unknown]
- ykfI (b0245): CP4-6 prophage; toxin of the YkfI-YafW toxin-antitoxin system [Function unknown]
- yafW (b0246): antitoxin of the YkfI-YafW toxin-antitoxin pair [Function unknown]
- ykfH (b4504): DUF987 domain-containing protein YkfH [Function unknown]
- ykfG (b0247): CP4-6 prophage; RadC-like JAB domain-containing protein YkfG [Amino acid transport and metabolism]
- yafX (b0248): CP4-6 prophage; protein YafX [Function unknown]
- ykfF (b0249): CP4-6 prophage; protein YkfF [Function unknown]
- yafZ (b0252): CP4-6 prophage; conserved protein YafZ [Function unknown]
- insF-1 (b0299): IS3 element protein InsF [Replication, recombination and repair]
- yaiT (b4580): putative autotransporter YaiT [Cell wall/membrane/envelope biogenesis]
- acrR (b0464): DNA-binding transcriptional repressor AcrR [Transcription]
- insF-3 (b0541): DLP12 prophage; IS3 element protein InsF [Replication, recombination and repair]
- rzpD (b0556): DLP12 prophage; putative prophage endopeptidase RzpD [Function unknown]
- citG (b0613): triphosphoribosyl-dephospho-CoA synthase [Nucleotide transport and metabolism]
- ybeF (b0629): putative LysR-type DNA-binding transcriptional regulator YbeF [Transcription]
- ybgO (b0716): putative fimbrial protein YbgO [Cell motility]
- insB-4 (b0988): IS1 protein InsB [Replication, recombination and repair]
- yceK (b1050): DUF1375 domain-containing lipoprotein YceK [Function unknown]
- yceQ (b1085): DUF2655 domain-containing protein YceQ [Function unknown]
- ymfL (b1147): e14 prophage; uncharacterized protein YmfL
- ychS (b1228): putative uncharacterized protein YchS
- insH21 (b4711): IS5 transposase and trans-activator [Replication, recombination and repair]
- rzpR (b1362): Rac prophage; putative endopeptidase RzpR [Function unknown]
- insI-2 (b1404): IS30 transposase [Replication, recombination and repair]
- yddH (b1462): flavin reductase-like protein YddH [Function unknown]
- narU (b1469): nitrate/nitrite transporter NarU [Inorganic ion transport and metabolism]
- yneG (b1523): conserved protein YneG [Function unknown]
- marB (b1532): multiple antibiotic resistance protein [Function unknown]
- pinQ (b1545): Qin prophage; putative site-specific recombinase [Replication, recombination and repair]
- ydfV (b1565): Qin prophage; protein YdfV
- insD-7 (b1578): Qin prophage; putative transposase [Replication, recombination and repair]
- ydjO (b1730): protein YdjO
- ynjI (b1762): DUF1266 domain-containing protein YnjI [Function unknown]
- pphA (b1838): phosphoprotein phosphatase 1 [Signal transduction mechanisms]
- araH (b4460): arabinose ABC transporter membrane subunit [Carbohydrate transport and metabolism]
- araG (b1900): arabinose ABC transporter ATP binding subunit [Inorganic ion transport and metabolism]
- intG (b1936): putative defective phage integrase [Replication, recombination and repair]
- yeeT (b2003): CP4-44 prophage; DUF987 domain-containing protein YeeT [Function unknown]
- cbeA (b2004): CP4-44 prophage; cytoskeleton bundling-enhancing antitoxin CbeA [Function unknown]
- cbtA (b2005): CP4-44 prophage; cytoskeleton-binding toxin CbtA [Function unknown]
- insF-5 (b2089): IS3 element protein InsF [Replication, recombination and repair]
- yohO (b4542): UPF0387 family protein YohO
- yeiW (b4502): PF03692 putative metal-chelating domain-containing protein YeiW [Function unknown]
- napD (b2207): NapA signal peptide-binding chaperone NapD [Inorganic ion transport and metabolism]
- arnF (b2258): undecaprenyl-phosphate-alpha-L-Ara4N flippase - ArnF subunit [Inorganic ion transport and metabolism]
- yfdT (b2363): CPS-53 (KpLE1) prophage; protein YfdT
- yfeS (b2420): conserved protein YfeS [Function unknown]
- eutB (b2441): ethanolamine ammonia-lyase subunit alpha [Amino acid transport and metabolism]
- yfiM (b2586): protein YfiM [Function unknown]
- yfjU (b2638): CP4-57 prophage; ArsC family protein YfjU [Inorganic ion transport and metabolism]
- yfjX (b2643): CP4-57 prophage; putative antirestriction protein [Function unknown]
- yqcE (b2775): putative transport protein YqcE [Inorganic ion transport and metabolism]
- yqgC (b2940): protein YqgC [Function unknown]
- yqgD (b2941): DUF2684 domain-containing protein YqgD [Function unknown]
- yghE (b2969): putative type II secretion system L-type protein [Intracellular trafficking, secretion, and vesicular transport]
- yqhH (b3014): lipoprotein YqhH [Cell wall/membrane/envelope biogenesis]
- yqiI (b3048): putative fimbrial protein YqiI [Cell motility]
- yhaB (b3120): protein YhaB
- aaeA (b3241): aromatic carboxylic acid efflux pump membrane fusion protein [Defense mechanisms]
- aaeX (b3242): DUF1656 domain-containing protein AaeX [Function unknown]
- gspK (b3332): Type II secretion system protein GspK [Intracellular trafficking, secretion, and vesicular transport]
- gspL (b3333): Type II secretion system protein GspL [Intracellular trafficking, secretion, and vesicular transport]
- yhfU (b3378): DUF2620 domain-containing protein YhfU [Function unknown]
- insB-6 (b3445): IS1 protein InsB [Replication, recombination and repair]
- xylG (b3567): xylose ABC transporter ATP binding subunit [Carbohydrate transport and metabolism]
- bglF (b3722): beta-glucoside specific PTS enzyme II/BglG kinase/BglG phosphatase [Carbohydrate transport and metabolism]
- yifB (b3765): putative magnesium chelatase YifB [Post-translational modification, protein turnover,and chaperones]
- cyaY (b3807): frataxin CyaY [Inorganic ion transport and metabolism]
- arpA (b4017): regulator of acetyl CoA synthetase [Function unknown]
- mdtN (b4082): putative multidrug efflux pump membrane fusion protein [Defense mechanisms]
- phnL (b4096): methylphosphonate degradation complex subunit PhnL [Inorganic ion transport and metabolism]
- yjeJ (b4145): protein YjeJ [Function unknown]
- yjeN (b4157): protein YjeN
- yjfZ (b4204): protein YjfZ [Function unknown]
- ytfA (b4205): putative transcriptional regulator YtfA [Transcription]
- ytfP (b4222): gamma-glutamylamine cyclotransferase family protein YtfP [Function unknown]
- insD-6 (b4273): KpLE2 phage-like element; IS2 insertion element protein InsB [Replication, recombination and repair]
- yjhF (b4296): KpLE2 phage-like element; putative transporter YjhF [Inorganic ion transport and metabolism]
- sgcQ (b4303): KpLE2 phage-like element; putative nucleoside triphosphatase [Function unknown]
- sgcX (b4305): KpLE2 phage-like element; putative endoglucanase with Zn-dependent exopeptidase domain [Carbohydrate transport and metabolism]
- topAI (b4566): KpLE2 phage-like element; toxin of the TopAI-YjhQ toxin-antitoxin system, TopA inhibitor [Function unknown]
- bglJ (b4366): DNA-binding transcriptional regulator BglJ [Transcription]
- yjjY (b4402): protein YjjY
